Organism: Homo sapiens
Source: Probes & Drugs

Targets (5):
- ELOVL1 (ELOVL fatty acid elongase 1): biochemical pActivity 4.52
- RORC (RAR related orphan receptor C): biochemical pActivity 5.2
- NPC1 (NPC intracellular cholesterol transporter 1): biochemical pActivity 5.5
- SMN1 (survival of motor neuron 1, telomeric): biochemical pActivity 4.9
- ALDH1A1 (aldehyde dehydrogenase 1 family member A1): biochemical pActivity 4.4

Compound: WAY-301433
